Organism: Homo sapiens
Source: ChEA3 tissue library, innate immunity
Content: genes co-expressed with the factor in samples of this tissue

Co-expressed genes (300):
EFCAB6, SLC9A4, ZNF66, FAM153CP, CFAP74, GRAMD4P3, POTEC, AC073551.1, DNAI4, AP002962.1, GLB1L3, KCNV1, HTN1, IQCF1, MYCBPAP, SLC18A1, FGF13, EFCAB12, GJD2, KSR2, KCNE4, EPPIN, CDY1B, HTN3, GSTO2,
AC002429.5, MRPS16P3, RP11-749H20.3, REXO1L1P, HERC2P5, RP11-307A17.2, TMEM212, AC156455.2, HERC2P8, RP11-111M22.2, FAM197Y8, CHST6, CDC27P1, TMEM220, H4C15, GYG2P1, RP11-473E1.1, HYKK, CCDC169, CLDN4, FUT6, KLHL30, GAGE13, TOGARAM2, MYLK3,
MINAR2, DNAH2, TCF21, MGAT4C, RP5-837O21.8, SLC4A5, CCDC122, MC2R, TTLL5, KIR3DX1, MTCO1P1, FAM120C, MROH7, CDIN1, HOXB13, GALNT9, PGBD4, MTND2P7, RP11-814E24.1, MOBP, FBXL18, ELAPOR1, RP5-994D16.11, RIMS2, BEST3,
PNPT1P2, AC073333.1, ZNF233, SULT1B1, EXPH5, ZC3H11D, CFAP69, SLC24A2, ANKRD30B, SLC47A2, EYA1, MECOM, KLRD1, HNRNPA1P54, RASEF, ABCC9, RP11-24B13.2, NAV3, ZNF665, ASB3, WTIP, STPG1, PGM5P2, IYD, SKINT1L,
TPH2, TRAPPC3L, RP4-701O16.5, ADAM32, CYP3A5, MCF2L2, OR51C1, AC006509.7, CDH19, SCN2B, GLIPR1L2, OR6C3, RP11-402K9.1, IGSF9, FRK, CFAP107, CTC-431G16.3, AC008565.1, U2AF1L4, OSBPL6, ETFBKMT, SLC15A1, RP11-313I2.5, GNRHR2, DLGAP2,
GEMIN6, NXNL2, RP11-492I2.1, KIF6, UPK1A, RPL21P135, ZSCAN30, UNC93A, NOS1, COL8A1, KRT18P13, NAALADL2, SPINK9, ZBTB8B, PPP1R13L, SLC6A20, AGXT2, TNR, SERPINA10, CACNG2, IRAK1BP1, FBXO15, NHERF2, PRSS27, ZNF70,
RP11-324H7.1, RP11-424E7.5, TRIM73, RP11-707M1.1, OR4G1P, PDE10A, AC004386.4, SIGLEC8, OR9Q1, EEF1A1P31, PLPP2, PPIAL4G, TRIML2, RP11-93O17.2, MMS22L, TBC1D8B, RP11-154D6.2, RNF152, PCDHA5, SCYL3, RP11-473P24.2, POLN, SPATA31A7, Z97634.3, FSIP2,
AKR1B15, PLXDC1, WDPCP, ANKS1B, RP11-229P13.2, SLC4A1, OLA1P2, FUT1, INO80C, ZNF774, ZNF280B, VN1R79P, SHISA2, LMOD3, SENP5, SPTLC3, XXBAC-BCX105G6.12, CFAP92, USP8, SPATA17, FAM228B, LIPH, GADL1, ERVW-1, HOGA1,
TTC19, LCLAT1, HLA-V, THAP12P4, SRRM4, PLAG1, LHX9, NEUROD1, SHISA9, TSPAN10, GRM6, CFAP54, SLC2A11, ARID5B, ACSBG1, NPFFR1, MANSC1, SPIRE2, SLC6A4, LETM2, PLA2R1, MAB21L3, LRRC74B, RP11-358L22.2, TRIM59,
SCLY, KPNA5, UNC13C, CTB-95D12.1, SRGAP1, RP11-169L17.3, LDB3, GCM1, NRN1, TRPM6, MARVELD3, CYP46A4P, ADAMTSL3, ZNF527, ANXA8L1, AIPL1, ZNF519, PCSK5, ZNF83, FAM241A, ERBB3, FAM107A, EML6, CRPPA, CCDC148,
PCDHB1, ZC3H8, RP11-113I24.1, PLD5, DEPDC4, NFYAP1, ABO, NMD3, SAG, CFAP221, GCNT3, EYS, ALG14, MYO15A, GPLD1, SIX3, GSDMB, RAD54L2, NMUR1, USP9YP31, GALR1, DIP2C-AS1, DNASE1, PIPSL, SLC22A20P,
RP11-354K4.1, SMAD9, C4orf36, ANKRD36BP2, CFAP97D1, MIXL1, SPP2, WI2-2221J1.1, KRT24, CR392000.1, SLC3A1, MIX23, TPD52L1, TSPY3, GSG1, AL023875.1, DCD, GUSBP3, ZNF426, CTD-2062F14.2, AARD, PRRT2, ATP10B, OR8U8, NOX3

Transcription factor: TBR1 (T-box brain transcription factor 1)
